Organism: Homo sapiens
Source: Harmonizome dataset HMDB Metabolites of Enzymes
Set type: metabolite
Association: protein-metabolite associations by manual literature curation
Measurement: association by literature curation

Genes (22):
- ABCB1 (ATP binding cassette subfamily B member 1)
- CYP3A4 (cytochrome P450 family 3 subfamily A member 4)
- GABRA1 (gamma-aminobutyric acid type A receptor subunit alpha1)
- GABRA2 (gamma-aminobutyric acid type A receptor subunit alpha2)
- GABRA3 (gamma-aminobutyric acid type A receptor subunit alpha3)
- GABRA4 (gamma-aminobutyric acid type A receptor subunit alpha4)
- GABRA5 (gamma-aminobutyric acid type A receptor subunit alpha5)
- GABRA6 (gamma-aminobutyric acid type A receptor subunit alpha6)
- GABRB1 (gamma-aminobutyric acid type A receptor subunit beta1)
- GABRB2 (gamma-aminobutyric acid type A receptor subunit beta2)
- GABRB3 (gamma-aminobutyric acid type A receptor subunit beta3)
- GABRD (gamma-aminobutyric acid type A receptor subunit delta)
- GABRE (gamma-aminobutyric acid type A receptor subunit epsilon)
- GABRG1 (gamma-aminobutyric acid type A receptor subunit gamma1)
- GABRG2 (gamma-aminobutyric acid type A receptor subunit gamma2)
- GABRG3 (gamma-aminobutyric acid type A receptor subunit gamma3)
- GABRP (gamma-aminobutyric acid type A receptor subunit pi)
- GABRQ (gamma-aminobutyric acid type A receptor subunit theta)
- GABRR1 (gamma-aminobutyric acid type A receptor subunit rho1)
- GABRR2 (gamma-aminobutyric acid type A receptor subunit rho2)
- GABRR3 (gamma-aminobutyric acid type A receptor subunit rho3)
- SCN1A (sodium voltage-gated channel alpha subunit 1)

Gene list: Nitrazepam
Link: http://www.hmdb.ca/metabolites/HMDB15534
